ZNF256 (Homo sapiens): relations recorded in curated interaction databases

ZNF256 interacts with C9orf72 (IntAct) [PMID 29950492]; DDX39A (BioGRID) [PMID 32393512]; KRTAP10-7 (IntAct/BioGRID) [PMID 32296183]; LRIF1 (HPRD) [PMID 16169070]; NONO (HPRD) [PMID 16148043]; SFPQ (HPRD) [PMID 15140795]; TRIM28 (BioGRID) [PMID 18060868].